# GO0030957 tat protein binding

Organism: Homo sapiens
Source: miEAA, miRWalk GO mature

microRNAs (46):
- hsa-let-7a-5p
- hsa-let-7b-5p
- hsa-let-7c-5p
- hsa-miR-1-3p
- hsa-miR-100-5p
- hsa-miR-124-3p
- hsa-miR-125a-5p
- hsa-miR-125b-5p
- hsa-miR-1295a
- hsa-miR-1303
- hsa-miR-1307-3p
- hsa-miR-132-3p
- hsa-miR-149-5p
- hsa-miR-155-5p
- hsa-miR-15b-5p
- hsa-miR-16-5p
- hsa-miR-192-5p
- hsa-miR-193b-3p
- hsa-miR-196a-5p
- hsa-miR-21-5p
- hsa-miR-215-5p
- hsa-miR-221-3p
- hsa-miR-222-3p
- hsa-miR-23b-3p
- hsa-miR-25-3p
- hsa-miR-296-3p
- hsa-miR-3176
- hsa-miR-320a-3p
- hsa-miR-324-5p
- hsa-miR-326
- hsa-miR-342-5p
- hsa-miR-34a-5p
- hsa-miR-378a-3p
- hsa-miR-421
- hsa-miR-455-3p
- hsa-miR-484
- hsa-miR-598-3p
- hsa-miR-615-3p
- hsa-miR-625-5p
- hsa-miR-644a
- hsa-miR-744-5p
- hsa-miR-92a-3p
- hsa-miR-92b-3p
- hsa-miR-93-3p
- hsa-miR-93-5p
- hsa-miR-98-5p
